# GW700494A

Organism: Homo sapiens
Source: Probes & Drugs

Targets (7):
- DDR1 (discoidin domain receptor tyrosine kinase 1): inhibitor; biochemical pActivity 6.08
- PIK3CA (phosphatidylinositol-4,5-bisphosphate 3-kinase catalytic subunit alpha): inhibitor; biochemical pActivity 6.58
- PIK3C3 (phosphatidylinositol 3-kinase catalytic subunit type 3): inhibitor; biochemical pActivity 5.81
- FLT3 (fms related receptor tyrosine kinase 3): inhibitor; biochemical pActivity 5.93
- CDC42BPG (CDC42 binding protein kinase gamma): inhibitor; biochemical pActivity 5.95
- RET (ret proto-oncogene): inhibitor; biochemical pActivity 5.99
- PIK3CG (phosphatidylinositol-4,5-bisphosphate 3-kinase catalytic subunit gamma): inhibitor; biochemical pActivity 5.84
